Organism: Drosophila melanogaster
Source: Alliance of Genome Resources disease annotations
Evidence codes: IEA electronic annotation

Associated genes (7):
- Rbfox1 (RNA-binding Fox protein 1): marker via orthology, IEA based on RBFOX2 (Hsa)
- tin (tinman): implicated via orthology, IEA based on Nkx2-5 (Mmu)
- Sap130 (Sin3A-associated protein 130): implicated via orthology, IEA based on Sap130 (Mmu)
- FoxP (Forkhead box P): marker via orthology, IEA based on FOXP1 (Hsa)
- Mhc (Myosin heavy chain): implicated via orthology, IEA based on MYH7 (Hsa)
- Hand (hand): implicated via orthology, IEA based on Hand1 (Mmu)
- Chchd3 (Coiled-coil-helix-coiled-coil-helix domain containing 3): implicated, CEA (P{TRiP.HMC02376}unspecified) PMID:37404133; CEA (P{GD9297}unspecified) PMID:37404133

Disease: hypoplastic left heart syndrome
A congenital heart disease characterized by abnormal development of the left-sided structures of the heart.
Identifier: DOID:9955
Synonyms: HLHS; left heart hypoplasia syndrome
Parent terms: is a congenital heart disease; is a syndrome
